# Abnormal Seminal Vesicle Morphology MP:0002059

Organism: Mus musculus
Source: Enrichr library MGI Mammalian Phenotype Level 4 2024
Set type: genes associated with a phenotype
Resource: http://www.informatics.jax.org/

Genes (140):
- Abce1 (ATP-binding cassette, sub-family E member 1)
- Abi2 (abl interactor 2)
- Agpat5 (1-acylglycerol-3-phosphate O-acyltransferase 5)
- Ak4 (adenylate kinase 4)
- Alad (aminolevulinate, delta-, dehydratase)
- Amelx (amelogenin, X-linked)
- Bnc1 (basonuclin zinc finger protein 1)
- Ate1 (arginyltransferase 1)
- Atp6v0d1 (ATPase, H+ transporting, lysosomal V0 subunit D1)
- Bmpr1b (bone morphogenetic protein receptor, type 1B)
- Brd9 (bromodomain containing 9)
- Brwd1 (bromodomain and WD repeat domain containing 1)
- Btbd7 (BTB domain containing 7)
- Btbd8 (BTB domain containing 8)
- Cacna2d2 (calcium channel, voltage-dependent, alpha 2/delta subunit 2)
- Cav3 (caveolin 3)
- Cd27 (CD27 antigen)
- Cluh (clustered mitochondria homolog)
- Col9a3 (collagen, type IX, alpha 3)
- Cpeb4 (cytoplasmic polyadenylation element binding protein 4)
- Crx (cone-rod homeobox)
- CYP2B6
- Dach2 (dachshund family transcription factor 2)
- Dnah2 (dynein, axonemal, heavy chain 2)
- Dpf2 (double PHD fingers 2)
- Dpy19l1 (dpy-19 like C-mannosyltransferase 1)
- Drgx (dorsal root ganglia homeobox)
- Dym (dymeclin)
- Dync1li1 (dynein cytoplasmic 1 light intermediate chain 1)
- Ecscr (endothelial cell surface expressed chemotaxis and apoptosis regulator)
- Emd (emerin)
- Fam53a (family with sequence similarity 53, member A)
- Fcgbp (Fc fragment of IgG binding protein)
- Fer (FER tyrosine kinase)
- Fgd3 (FYVE, RhoGEF and PH domain containing 3)
- Fgf20 (fibroblast growth factor 20)
- Fgfr2 (fibroblast growth factor receptor 2)
- Fkbp4 (FK506 binding protein 4)
- Foxr1 (forkhead box R1)
- Fut1 (fucosyltransferase 1)
- Gars1 (glycyl-tRNA synthetase 1)
- Gdf7 (growth differentiation factor 7)
- Gja10 (gap junction protein, alpha 10)
- Gp2 (glycoprotein 2 zymogen granule membrane)
- Gpatch4 (G patch domain containing 4)
- Gpr155 (G protein-coupled receptor 155)
- Hoxa13 (homeobox A13)
- Hoxd13 (homeobox D13)
- Hsd17b4 (hydroxysteroid (17-beta) dehydrogenase 4)
- Ik (IK cytokine)
- Ino80 (INO80 complex subunit)
- Irag1 (inositol 1,4,5-triphosphate receptor associated 1)
- Irx6 (Iroquois homeobox 6)
- Itgbl1 (integrin, beta-like 1)
- Jade2 (jade family PHD finger 2)
- Kbtbd11 (kelch repeat and BTB (POZ) domain containing 11)
- Kcnn4 (potassium intermediate/small conductance calcium-activated channel, subfamily N, member 4)
- Kiss1r (KISS1 receptor)
- Klhl6 (kelch-like 6)
- Klrb1 (killer cell lectin-like receptor subfamily B member 1)
- Knstrn (kinetochore-localized astrin/SPAG5 binding)
- Krt1 (keratin 1)
- Krt26 (keratin 26)
- Krt27 (keratin 27)
- Krt28 (keratin 28)
- Krt32 (keratin 32)
- Krt35 (keratin 35)
- Larp1 (La ribonucleoprotein 1, translational regulator)
- Larp6 (La ribonucleoprotein 6, translational regulator)
- Lhfpl1 (lipoma HMGIC fusion partner-like 1)
- Lhfpl2 (lipoma HMGIC fusion partner-like 2)
- Lhx5 (LIM homeobox protein 5)
- Lnpep (leucyl/cystinyl aminopeptidase)
- Lsm8 (LSM8 homolog, U6 small nuclear RNA associated)
- Lzts2 (leucine zipper, putative tumor suppressor 2)
- Me2 (malic enzyme 2, NAD(+)-dependent, mitochondrial)
- Meis3 (Meis homeobox 3)
- Mical2 (microtubule associated monooxygenase, calponin and LIM domain containing 2)
- Mmp2 (matrix metallopeptidase 2)
- Mmp20 (matrix metallopeptidase 20 (enamelysin))
- Mogat2 (monoacylglycerol O-acyltransferase 2)
- Msto1 (misato 1, mitochondrial distribution and morphology regulator)
- Psap (prosaposin)
- Naa10 (N(alpha)-acetyltransferase 10, NatA catalytic subunit)
- Nfe2l2 (nuclear factor, erythroid derived 2, like 2)
- Nhlh2 (nescient helix loop helix 2)
- Nobox (NOBOX oogenesis homeobox)
- Nucb1 (nucleobindin 1)
- Nwd2 (NACHT and WD repeat domain containing 2)
- Oscp1 (organic solute carrier partner 1)
- Pacs1 (phosphofurin acidic cluster sorting protein 1)
- Parp1 (poly (ADP-ribose) polymerase family, member 1)
- Pdcd6ip (programmed cell death 6 interacting protein)
- Pdgfc (platelet-derived growth factor, C polypeptide)
- Pdgfrb (platelet derived growth factor receptor, beta polypeptide)
- Pebp1 (phosphatidylethanolamine binding protein 1)
- Pfkm (phosphofructokinase, muscle)
- Phactr1 (phosphatase and actin regulator 1)
- Phrf1 (PHD and ring finger domains 1)
- Plag1 (pleiomorphic adenoma gene 1)
- Plppr5 (phospholipid phosphatase related 5)
- Ppfibp2 (PTPRF interacting protein, binding protein 2 (liprin beta 2))
- Prdm8 (PR domain containing 8)
- Proser2 (proline and serine rich 2)
- Psen2 (presenilin 2)
- Pttg1 (pituitary tumor-transforming gene 1)
- Rnd2 (Rho family GTPase 2)
- Rpe (ribulose-5-phosphate-3-epimerase)
- Rpl12 (ribosomal protein L12)
- Rsbn1 (rosbin, round spermatid basic protein 1)
- Sack1h (scaffolding CK1 anchoring protein H)
- Serpine2 (serine (or cysteine) peptidase inhibitor, clade E, member 2)
- Shisa6 (shisa family member 6)
- Slc10a1 (solute carrier family 10 (sodium/bile acid cotransporter family), member 1)
- Slc29a3 (solute carrier family 29 (nucleoside transporters), member 3)
- Slc2a5 (solute carrier family 2 (facilitated glucose transporter), member 5)
- Snd1 (staphylococcal nuclease and tudor domain containing 1)
- Sox14 (SRY (sex determining region Y)-box 14)
- Spred1 (sprouty protein with EVH-1 domain 1, related sequence)
- Spx (spexin hormone)
- Strip2 (striatin interacting protein 2)
- Timm13 (translocase of inner mitochondrial membrane 13)
- Tmem209 (transmembrane protein 209)
- Tmem248 (transmembrane protein 248)
- Tmem74 (transmembrane protein 74)
- Tmem86a (transmembrane protein 86A)
- Top2a (topoisomerase (DNA) II alpha)
- Trim13 (tripartite motif-containing 13)
- Tspan15 (tetraspanin 15)
- Txndc5 (thioredoxin domain containing 5)
- Ubd (ubiquitin D)
- Ube2n (ubiquitin-conjugating enzyme E2N)
- Ube3a (ubiquitin protein ligase E3A)
- Ubtf (upstream binding transcription factor, RNA polymerase I)
- Ulk3 (unc-51-like kinase 3)
- Vamp4 (vesicle-associated membrane protein 4)
- VNN3P
- Wrnip1 (Werner helicase interacting protein 1)
- ZNF236
- ZNF469
